Organism: Danio rerio
Source: Alliance of Genome Resources curated wild-type expression
Aspect: zebrafish anatomy

Genes expressed here (9):
- fgfr2 (fibroblast growth factor receptor 2): (Larval:Protruding-mouth, RNA in situ) PMID:23484013
- hspa4a (heat shock protein family A (Hsp70) member 4a): (Larval:Days 7-13, RNA in situ) PMID:21557452
- tcnba (transcobalamin beta a): (Larval:Day 5, RNA in situ) PMID:30237171
- fgfr1a (fibroblast growth factor receptor 1a): (Larval:Protruding-mouth, RNA in situ) PMID:23484013
- nod1 (nucleotide-binding oligomerization domain containing 1): (Larval:Day 4, RNA in situ) PMID:21729873
- aldh8a1 (aldehyde dehydrogenase 8 family, member A1): (Larval:Day 5, RNA in situ) PMID:18262854
- nod2 (nucleotide-binding oligomerization domain containing 2): (Larval:Day 5, RNA in situ) PMID:21729873
- tcn2 (transcobalamin II): (Larval:Day 5, RNA in situ) PMID:30237171
- hspa4b (heat shock protein family A (Hsp70) member 4b): (Larval:Days 7-13, RNA in situ) PMID:21557452

Structure: intestinal bulb epithelium
Intestinal epithelium which lines the lumen of the intestinal bulb.
Identifier: ZFA:0005126
Parent terms: is a intestinal epithelium; part of intestinal bulb
